regulation of mRNA 3'-end processing
Macaca mulatta, Gene Ontology annotations

Any process that modulates the frequency, rate or extent of mRNA 3'-end processing, any process involved in forming the mature 3' end of an mRNA molecule.

Identifier: GO:0031440
Parent terms: is a regulation of mRNA processing
Regulates: regulates mRNA 3'-end processing
Child terms with annotated genes: positive regulation of mRNA 3'-end processing (4)
Aspect: biological process
Evidence codes: IEA electronic annotation

Genes annotated directly: involved in, IEA (7):
AHCYL1 CDK9 CLP1 CSTF1 CSTF2 CSTF3 ZFP36L1

Further genes annotated to more specific terms (4):
CDC73, DHX36, NCBP1, NCBP2
